Set: regulation of neuromuscular synaptic transmission (GO:1900073)
Species: Caenorhabditis elegans
Database: WormEnrichr library GO Biological Process GeneRIF
Set type: genes linked to the term through PubMed papers that mention both

Genes (13):
unc-50 tom-1 chc-1 rep-1 acr-12 cpx-1 rab-3 sphk-1 casy-1 fsn-1 wsp-1 slo-1 skn-1
